GO term: dol-P-Man:Man(6)GlcNAc(2)-PP-Dol alpha-1,2-mannosyltransferase activity
Species: Canis lupus familiaris
Database: Gene Ontology annotations
Description: Catalysis of the reaction: an alpha-D-Man-(1->2)-alpha-D-Man-(1->2)-alpha-D-Man-(1->3)-[alpha-D-Man-(1->3)-alpha-D-Man-(1->6)]-beta-D-Man-(1->4)-beta-D-GlcNAc-(1->4)-alpha-D-GlcNAc-diphospho-di-trans,poly-cis-dolichol + a di-trans,poly-cis-dolichyl beta-D-mannosyl phosphate = an alpha-D-Man-(1->2)-alpha-D-Man-(1->2)-alpha-D-Man-(1->3)-[alpha-D-Man-(1->2)-alpha-D-Man-(1->3)-alpha-D-Man-(1->6)]-beta-D-Man-(1->4)-beta-D-GlcNAc-(1->4)-alpha-D-GlcNAc-diphospho-di-trans,poly-cis-dolichol + a di-trans,poly-cis-dolichyl phosphate + H+.
Identifier: GO:0052926
Parent terms: is a alpha-1,2-mannosyltransferase activity; is a GlcNAc(2)-PP-Dol mannosyltransferase activity
Aspect: molecular function
Evidence codes: IEA electronic annotation

Genes annotated directly (1):
- ALG9 (ALG9 alpha-1,2-mannosyltransferase): enables, IEA
